# Proneural Glioblastoma

Organism: Homo sapiens
Source: Harmonizome dataset DisGeNET Gene-Disease Associations
Set type: disease
Association: gene-disease associations curated from genetic association studies
Measurement: genetic association by data aggregation from genome-wide association and other genetic association studies

Genes (7):
- IDH1 (isocitrate dehydrogenase (NADP(+)) 1)
- ID2 (inhibitor of DNA binding 2)
- PDGFRA (platelet derived growth factor receptor alpha)
- CHI3L1 (chitinase 3 like 1)
- OLIG2 (oligodendrocyte transcription factor 2)
- USP1 (ubiquitin specific peptidase 1)
- ANG (angiogenin)

Link: https://www.disgenet.org/browser/0/1/0/C3828464
